# Roc ubiquitin ligases (E3-ROC)

Organism: Drosophila melanogaster
Source: FlyBase gene groups

Members (3):
- Roc1a (Regulator of cullins 1a)
- Roc2 (Regulator of cullins 2)
- Roc1b (Regulator of cullins 1b)

Identifier: FBgg0000062
Parent terms: subgroup of Ring domain e3 ubiquitin ligases (E3-RING)
